Organism: Xenopus laevis
Source: Alliance of Genome Resources disease annotations
Evidence codes: IEA electronic annotation

Associated genes (1):
- chrne.L (cholinergic receptor, nicotinic epsilon L homeolog): implicated via orthology, IEA based on CHRNE (Hsa)

Disease: congenital myasthenic syndrome 4B
A congenital myasthenic syndrome characterized by autosomal recessive inheritance of postsynaptic neuromuscular junction defects, early-onset progressive muscle weakness, and kinetic abnormalities of the AChR channel that has material basis in homozygous or compound heterozygous mutation in the CHRNE gene on chromosome 17p13.
Identifier: DOID:0110677
Synonyms: CMS4B; congenital myasthenic syndrome 4B, fast-channel
Parent terms: is a autosomal recessive disease; is a Congenital Myasthenic Syndrome, Fast-Channel; is a congenital myasthenic syndrome 4
